Organism: Canis lupus familiaris
Source: Gene Ontology annotations
Aspect: molecular function
Evidence codes: IBA biological aspect of ancestor; IEA electronic annotation

Genes annotated directly: enables, IEA (34):
MCM5, UPF1, TWNK, HELZ, RECQL5, BLM, WRN, DDX11, MOV10L1, DHX30, DHX40, DHX57, ERCC2, DHX38, DDX21, RTEL1, MOV10, BRIP1, RECQL4, DHX36, ASCC3, SNRNP200, AQR, ZGRF1, MCM3,
DNA2, IGHMBP2, RECQL, ZNFX1, DHX9, SETX, DDX50, DHX8, DHX15

Genes annotated directly: enables, IBA; IEA (10):
DHX34, DQX1, DHX37, DHX35, DHX32, DHX33, YTHDC2, DHX29, TDRD9, DHX16

Further genes annotated to more specific terms (78):
A0A8I3PIT3, A0A8I3PNI8, A0A8I3Q8G3, A0A8I3RUZ1, A0A8I3RYD2, CHD1L, CHD8, CHTF18, DDX1, DDX10, DDX17, DDX18, DDX19B, DDX20, DDX23, DDX24, DDX25, DDX27, DDX28, DDX31, DDX39A, DDX39B, DDX3X, DDX41, DDX42,
DDX43, DDX46, DDX47, DDX49, DDX5, DDX51, DDX52, DDX54, DDX55, DDX56, DDX59, DDX6, DHX58, EIF4A1, EIF4A2, EIF4A3, ERCC3, ERCC6L, FANCM, FBH1, G3BP1, HELB, HELQ, HFM1, IFIH1,
LOC119868757, LOC479071, MCM2, MCM4, MCM6, MCM7, MCM8, MCM9, MCMDC2, MRE11, MTREX, NAV2, PIF1, POLQ, RAD50, RAD54L2, RFC2, RFC3, RFC4, RFC5, RUVBL1, RUVBL2, SMARCAL1, SUPV3L1, TDRD12,
WRNIP1, XRCC5, XRCC6

GO term: helicase activity
Catalysis of the reaction: ATP + H2O = ADP + phosphate, to drive the unwinding of a DNA or RNA helix.
Identifier: GO:0004386
Synonyms: ATP-dependent helicase activity
Parent terms: is a nucleic acid conformation isomerase activity; is a catalytic activity, acting on a nucleic acid; is a ATP-dependent activity
Child terms with annotated genes: DNA helicase activity (57); RNA helicase activity (70); DNA/RNA helicase activity (6)
